GO term: miRNA transcription
Species: Rattus norvegicus
Database: Gene Ontology annotations
Description: The cellular synthesis of microRNA (miRNA) transcripts. MicroRNA genes are synthesized as primary (pri) miRNA transcripts and subsequently processed to produce the ~22nt miRNAs that function in gene regulation.
Identifier: GO:0061614
Synonyms: microRNA gene transcription; miRNA gene transcription; pri-miRNA transcription by RNA polymerase II; pri-miRNA transcription from RNA polymerase II promoter; primary miRNA gene transcription
Parent terms: is a DNA-templated transcription; is a miRNA metabolic process
Aspect: biological process
Evidence codes: IEA electronic annotation; ISO sequence orthology

Genes annotated directly (3):
- Ddx17 (DEAD-box helicase 17): involved in, IEA; ISO
- Ddx43 (DEAD-box helicase 43): involved in, IEA
- Ddx5 (DEAD-box helicase 5): involved in, IEA; ISO
